# erythrokeratodermia variabilis et progressiva 4

Organism: Homo sapiens
Source: Alliance of Genome Resources disease annotations
Evidence codes: IAGP association of genotype and phenotype; IEA electronic annotation

An erythrokeratodermia variabilis that is characterized by severe lesions of thick scaly skin on the face and genitals, as well as thickened, red, and scaly skin on the hands and feet and that has material basis in compound heterozygous mutation in the KDSR gene on chromosome 18q21.

Associated genes (1):
- KDSR (3-ketodihydrosphingosine reductase): implicated, IAGP | implicated via orthology, IEA based on TSC10 (Sce)

Identifier: DOID:0080250
Synonyms: EKVP4
Parent terms: is a erythrokeratodermia variabilis; is a autosomal recessive disease
